Organism: Homo sapiens
Source: miEAA, miRTarBase mature

microRNAs (21):
- hsa-miR-26b-5p
- hsa-miR-603
- hsa-miR-92b-3p
- hsa-miR-140-5p
- hsa-miR-92a-3p
- hsa-miR-4789-5p
- hsa-miR-587
- hsa-miR-5580-3p
- hsa-miR-4789-3p
- hsa-miR-8485
- hsa-miR-362-3p
- hsa-miR-32-5p
- hsa-miR-1185-1-3p
- hsa-let-7f-2-3p
- hsa-miR-1185-2-3p
- hsa-miR-1277-5p
- hsa-miR-190a-3p
- hsa-miR-452-5p
- hsa-miR-329-3p
- hsa-miR-3941
- hsa-miR-5011-5p

microRNA set: CASD1
